# VCPKMT

Organism: Homo sapiens
Source: miEAA, miRTarBase mature

microRNAs (10):
hsa-miR-519d-3p, hsa-miR-130b-3p, hsa-miR-20b-5p, hsa-miR-93-5p, hsa-miR-32-5p, hsa-miR-30b-5p, hsa-miR-17-5p, hsa-miR-106b-5p, hsa-miR-20a-5p, hsa-miR-331-3p
